GO term: carbamoyl phosphate biosynthetic process
Species: Rattus norvegicus
Database: Gene Ontology annotations
Description: The chemical reactions and pathways resulting in the formation of carbamoyl phosphate, an intermediate in the urea cycle and other nitrogen compound metabolic pathways.
Identifier: GO:0070409
Synonyms: carbamoyl phosphate anabolism; carbamoyl phosphate biosynthesis; carbamoyl phosphate formation; carbamoyl phosphate synthesis; carbamyl phosphate biosynthetic process
Parent terms: is a carbamoyl phosphate metabolic process; is a organophosphate biosynthetic process
Aspect: biological process
Evidence codes: IEA electronic annotation; ISO sequence orthology

Genes annotated directly (1):
- Cps1 (carbamoyl-phosphate synthase 1): involved in, IEA; ISO
